Gene set: Gastrointestinal Symptom
Species: Homo sapiens
Database: Harmonizome dataset DisGeNET Gene-Phenotype Associations
Link: https://www.disgenet.org/browser/0/1/0/C0426576
Set type: phenotype
Association: gene-phenotype associations curated from genetic association studies
Measurement: genetic association by data aggregation from genome-wide association and other genetic association studies

Genes (68):
- ABCB11 (ATP binding cassette subfamily B member 11)
- ABCC5 (ATP binding cassette subfamily C member 5)
- ACAD8 (acyl-CoA dehydrogenase family member 8)
- ADH1C (alcohol dehydrogenase 1C (class I), gamma polypeptide)
- AGA (aspartylglucosaminidase)
- AKR1A1 (aldo-keto reductase family 1 member A1)
- ALB (albumin)
- ARSD (arylsulfatase D)
- BCHE (butyrylcholinesterase)
- C1orf210 (chromosome 1 open reading frame 210)
- CCK (cholecystokinin)
- CFTR (CF transmembrane conductance regulator)
- CHGA (chromogranin A)
- CRP (C-reactive protein)
- CSF3 (colony stimulating factor 3)
- CSN2 (casein beta)
- CYP2C9 (cytochrome P450 family 2 subfamily C member 9)
- CYP2E1 (cytochrome P450 family 2 subfamily E member 1)
- DPP4 (dipeptidyl peptidase 4)
- DRD2 (dopamine receptor D2)
- DRD3 (dopamine receptor D3)
- EGF (epidermal growth factor)
- EHMT1 (euchromatic histone lysine methyltransferase 1)
- FEV (FEV transcription factor, ETS family member)
- FHL5 (four and a half LIM domains 5)
- FOXP3 (forkhead box P3)
- GAST (gastrin)
- GCG (glucagon)
- GHSR (growth hormone secretagogue receptor)
- GLA (galactosidase alpha)
- GLP1R (glucagon like peptide 1 receptor)
- GNB3 (G protein subunit beta 3)
- GOLGA6A (golgin A6 family member A)
- HLA-B (major histocompatibility complex, class I, B)
- HNF1A (HNF1 homeobox A)
- IL10 (interleukin 10)
- IL2 (interleukin 2)
- IL6 (interleukin 6)
- IL6R (interleukin 6 receptor)
- LEP (leptin)
- LTBP3 (latent transforming growth factor beta binding protein 3)
- LYZ (lysozyme)
- MCAM (melanoma cell adhesion molecule)
- MICA (MHC class I polypeptide-related sequence A)
- MRC1 (mannose receptor C-type 1)
- NLRP3 (NLR family pyrin domain containing 3)
- NR1I3 (nuclear receptor subfamily 1 group I member 3)
- OPN1SW (opsin 1, short wave sensitive)
- PRDX1 (peroxiredoxin 1)
- PYY (peptide YY)
- RCBTB1 (RCC1 and BTB domain containing protein 1)
- RET (ret proto-oncogene)
- SCN5A (sodium voltage-gated channel alpha subunit 5)
- SCO2 (synthesis of cytochrome C oxidase 2)
- SLC6A8 (solute carrier family 6 member 8)
- SLCO1B1 (solute carrier organic anion transporter family member 1B1)
- SMUG1 (single-strand-selective monofunctional uracil-DNA glycosylase 1)
- SRY (sex determining region Y)
- TNF (tumor necrosis factor)
- TNFRSF13B (TNF receptor superfamily member 13B)
- TTR (transthyretin)
- TYMP (thymidine phosphorylase)
- UGT1A6 (UDP glucuronosyltransferase family 1 member A6)
- UGT1A8 (UDP glucuronosyltransferase family 1 member A8)
- UGT1A9 (UDP glucuronosyltransferase family 1 member A9)
- VIPR2 (vasoactive intestinal peptide receptor 2)
- XIAP (X-linked inhibitor of apoptosis)
- ZGLP1 (zinc finger GATA like protein 1)
